# serine protease inhibitor complex

Organism: Homo sapiens
Source: Harmonizome dataset COMPARTMENTS Text-mining Protein Localization Evidence Scores
Set type: cellular component
Association: protein-cellular component associations from automated text-mining of biomedical literature
Measurement: association by text-mining

A heterodimeric protein complex that contains a serine protease inhibitor and a protease; formation of the complex inhibits serine protease activity. (Gene Ontology, GO_0097180)

Genes (19):
SERPINB1, SERPINA5, SERPIND1, SERPINC1, KLKB1, C1S, VLDLR, THBD, MASP2, MASP1, SERPINE2, ELANE, MBL2, SERPINE1, SERPINA1, SEBOX, LDLR, CTSG, SERPINF2
